# secondary metabolic process

Organism: Sus scrofa
Source: Gene Ontology annotations
Aspect: biological process
Evidence codes: IBA biological aspect of ancestor

The chemical reactions and pathways resulting in many of the chemical changes of compounds that are not necessarily required for growth and maintenance of cells, and are often unique to a taxon. In multicellular organisms secondary metabolism is generally carried out in specific cell types, and may be useful for the organism as a whole. In unicellular organisms, secondary metabolism is often used for the production of antibiotics or for the utilization and acquisition of unusual nutrients.

Genes annotated directly (1):
- ACMSD (aminocarboxymuconate semialdehyde decarboxylase): involved in, IBA

Further genes annotated to more specific terms (25):
SLC45A2, MC1R, TYR, FMO2, ASIP, AKR1C3, CYP1A2, OCA2, CYP2W1, CYP1B1, TRPC1, AKR1C2, SULT1C4, ARL1, HEMK2, AKR1C1, CYP2D6, AKR1B1, TYRP1, AKR1A1, BDH2, DCT, FMO1, AKR7A2, CITED1

Identifier: GO:0019748
Synonyms: secondary metabolism; secondary metabolite metabolic process; secondary metabolite metabolism
Parent terms: is a metabolic process
Child terms with annotated genes: melanin metabolic process (9); siderophore metabolic process (1); toxin metabolic process (8); phenylpropanoid metabolic process (1); polyketide metabolic process (6); secondary metabolite biosynthetic process (11)
